# Chemokine signaling pathway

Organism: Mus musculus
Source: miEAA, miRPathDB WikiPathways mature

microRNAs (9):
mmu-miR-133a-3p mmu-miR-155-5p mmu-miR-182-5p mmu-miR-22-5p mmu-miR-27b-3p mmu-miR-34a-3p mmu-miR-5100 mmu-miR-551b-3p mmu-miR-669f-3p
